# purine nucleotide uniporter activity

Organism: Danio rerio
Source: Gene Ontology annotations
Aspect: molecular function
Evidence codes: IEA electronic annotation

Catalysis of the active transport of purine nucleotides across a membrane by a mechanism involving conformational change, where energy for active transport is derived from membrane potential if the solute is charged.

Genes annotated directly (1):
- slc17a9a (solute carrier family 17 member 9a): enables, IEA

Identifier: GO:0160042
Parent terms: is a purine nucleotide transmembrane transporter activity; is a membrane potential driven uniporter activity
